Organism: Mus musculus
Source: miEAA, GO Annotations indirect mature

microRNAs (36):
mmu-let-7b-5p, mmu-miR-10a-5p, mmu-miR-10b-5p, mmu-miR-129-5p, mmu-miR-136-5p, mmu-miR-142a-5p, mmu-miR-149-5p, mmu-miR-15a-5p, mmu-miR-17-5p, mmu-miR-181a-5p, mmu-miR-1903, mmu-miR-207, mmu-miR-24-3p, mmu-miR-3067-5p, mmu-miR-30e-5p, mmu-miR-324-3p, mmu-miR-329-3p, mmu-miR-335-3p, mmu-miR-340-5p, mmu-miR-342-3p, mmu-miR-34b-5p, mmu-miR-362-3p, mmu-miR-362-5p, mmu-miR-374b-5p, mmu-miR-377-3p,
mmu-miR-380-3p, mmu-miR-425-5p, mmu-miR-434-3p, mmu-miR-466f-3p, mmu-miR-466i-3p, mmu-miR-466m-3p, mmu-miR-466o-3p, mmu-miR-541-5p, mmu-miR-694, mmu-miR-706, mmu-miR-7b-5p

microRNA set: early endosome to late endosome transport (GO:0045022)
